Organism: Homo sapiens
Source: KEA3, The Kinase Library library
Content: substrates predicted from peptide-array kinase motifs

Predicted substrates (816):
ABLIM1, ABLIM3, ACTL8, ADCYAP1R1, ADGRG1, ADGRL1, ADRB1, AEBP2, AFAP1L1, AGAP3, AKAP12, AKAP17A, AKAP5, AKAP9, ALKBH5, ALPK3, ALYREF, AMPH, ANKRD2, ANKRD33B, ANKRD34A, ANKS1A, ANO6, APAF1, APC,
APTX, AQP2, AQP8, AREL1, ARHGAP11A, ARHGAP20, ARHGAP21, ARHGAP23, ARHGAP35, ARHGAP39, ARHGAP45, ARHGAP6, ARHGAP9, ARHGEF11, ARHGEF12, ARHGEF17, ARHGEF18, ARHGEF5, ARID4A, ARPP19, ARVCF, ASH1L, ASPHD1, ATAD2, ATF1,
ATF7, ATF7-NPFF, ATF7IP, ATG16L2, ATG4D, ATL2, ATOSB, ATP2B1, ATR, ATRX, ATXN1, ATXN7L2, BAHD1, BCOR, BCORL1, BEGAIN, BMAL1, BMI1, BOD1L1, BRAF, BRCA1, BRD1, BRD2, BRWD3, BSN,
BTK, BTRC, BUD13, CAAP1, CABLES1, CABLES2, CACNA1C, CAMK2A, CAMSAP1, CAPN1, CAPN2, CARD11, CASKIN2, CBARP, CBX4, CCDC120, CCDC80, CCDC86, CCNF, CCNT1, CCPG1, CD163L1, CD74, CDC25A, CDC25B,
CDC42BPA, CDCA2, CDK11B, CDK12, CDK13, CDK16, CDK17, CDK9, CDKN1A, CDKN1C, CECR2, CENPA, CEP128, CEP131, CEP170, CFL2, CFTR, CGNL1, CHD1, CHD4, CHERP, CHGA, CHKB, CIC, CIT,
CLASP1, CLIC6, CLK1, CLK2, CLK3, CLK4, CLN3, CNOT12, CNOT3, COIL, COMMD3-BMI1, CRACD, CRACR2B, CREB1, CREBZF, CRY1, CRYBG1, CRYBG3, CSF2RB, CTDP1, CTDSPL2, CTNNB1, CTNND1, CTR9, CUX1,
CYTH2, DAAM2, DAPK3, DCAF10, DDA1, DDRGK1, DDX10, DENND4A, DEPDC5, DGKZ, DISP2, DIXDC1, DLC1, DMAP1, DMXL1, DMXL2, DNAJB14, DOCK7, DONSON, DOT1L, DR1, DRD4, DSP, DTL, DUSP7,
DUSP9, DVL2, DVL3, EDC3, EFS, EHBP1, EHBP1L1, EI24, EIF4B, EIF4ENIF1, ELFN1, ELOA, EML4, EMSY, ENPP1, EOMES, EP400, EPB41L4A, EPC1, EPRS1, EPS8, EPS8L1, EPS8L2, EPS8L3, ERMP1,
ESR1, ESR2, ETHE1, EVI5, EVL, EXOC3L2, EXPH5, EYA1, EZH2, FAM47A, FBLN2, FBP1, FBXO41, FBXW7, FHIP1B, FHOD1, FHOD3, FILIP1, FIP1L1, FKBP15, FLII, FLNA, FOSL2, FOXP1, FOXP4,
FRAT1, FRMD4B, FRMPD3, FRS2, FTSJ3, FXYD1, GABRB1, GABRB3, GALNT5, GARRE1, GAS2L1, GAS7, GATA1, GATA2, GATA3, GCOM1, GFAP, GIT2, GLI1, GOLGA3, GOLGA5, GOLGA8H, GOLGA8J, GOLGA8K, GOLGA8M,
GOLGA8T, GON4L, GP1BA, GPATCH2, GPATCH8, GPBP1, GPBP1L1, GPR15, GPR161, GPR174, GPRIN1, GRIN1, GRIP2, GRK7, GRN, GSK3A, GTF2F1, GTF2I, GTF3C1, H2BC3, HBP1, HDAC7, HDGFL2, HEATR3, HERC1,
HERC2, HEXD, HEXIM1, HIRA, HIVEP1, HLA-A, HLCS, HMGN1, HMGXB4, HNRNPL, HNRNPU, HPS5, HSD17B11, HSP90AB1, HUWE1, IER2, IFI16, IL1A, IL2RA, ILDR1, ILF3, ILKAP, INCENP, INF2, ING5,
INTS1, INTS3, IQGAP2, IRAG1, IRAG2, IRF2BP1, IRF2BP2, IRF2BPL, IRS1, IRS2, ITPKB, IWS1, JADE2, JADE3, JAKMIP3, KANK1, KANK2, KAT6A, KATNIP, KCNH2, KCNJ1, KCNJ16, KCNK2, KCNK3, KCNK5,
KCNK9, KCNMB4, KCNN2, KCNN4, KCNQ1, KCTD15, KDM1A, KDM3B, KIF13B, KIF14, KIF1C, KIF23, KIF27, KIF2A, KIF3A, KLHDC7B, KMT2A, KMT2B, KMT2D, KNL1, KRCC1, KSR2, LAG3, LARP1, LARP1B,
LARP4B, LARP7, LATS2, LDB1, LEMD2, LHX3, LIMCH1, LIMK2, LLGL2, LMO7, LRCH3, LRPAP1, LRRC41, LRRFIP1, LRRFIP2, LTF, LURAP1, LYAR, LYL1, MACF1, MAGEA1, MAP2, MAP3K11, MAP3K2, MAP3K3,
MAP3K5, MAP7D1, MAP7D3, MAPKAP1, MARK1, MARK4, MAST1, MATR3, MCM3, MCOLN1, MCOLN2, MCU, MDH1, MDM2, ME1, MED14, MEF2D, MEPCE, METAP2, MEX3C, MEX3D, MGA, MICAL3, MICALL1, MIDEAS,
MIER1, MKI67, MLLT3, MLPH, MLXIPL, MORC2, MORC3, MPHOSPH8, MPIG6B, MSL2, MSN, MTF2, MTUS1, MUC16, MVD, MYBBP1A, MYBPC3, MYH15, MYO1E, MYO1F, MYO5A, MYO5B, MYO9A, MYO9B, N4BP1,
NCAPH, NCAPH2, NCBP1, NCF1, NCK1, NCK2, NCOA6, NCOR1, NCOR2, NDE1, NELFA, NEO1, NES, NET1, NFATC1, NFATC2, NFATC4, NGEF, NHS, NHSL3, NIFK, NKD2, NOLC1, NOP2, NOP56,
NOS3, NR4A1, NR4A2, NR4A3, NSD1, NSD2, NT5C, NUFIP2, NUMB, NUMBL, OBSCN, ORAI1, OSBPL11, OSBPL5, P2RY2, P3H3, PABIR2, PAK3, PAK4, PANK2, PAPOLG, PARD3, PBRM1, PCF11, PCIF1,
PCLO, PCM1, PCNT, PDCD11, PDCD4, PDE11A, PDE3A, PDE3B, PDLIM4, PDLIM5, PELI1, PFKFB2, PHACTR4, PHC2, PHC3, PHETA1, PHF14, PHF2, PHF20, PHF3, PHF8, PHKB, PHLDB1, PHLDB2, PHRF1,
PI4KB, PIANP, PIK3C2B, PIN1, PIP5K1C, PITPNB, PITPNC1, PKD1, PKD2, PLCB3, PLEC, PLEKHA3, PLEKHA5, PLEKHA6, PLEKHG2, PLEKHG3, PLIN5, PLPP7, PLXDC2, PLXNB1, PML, PNN, POLR1E, POLR1F, POLR2M,
POLR3C, POLR3D, POM121, POM121C, POU5F1, PPDPF, PPFIBP1, PPIP5K2, PPP1R10, PPP1R12A, PPP1R12C, PPP1R13L, PPP1R16B, PPP1R18, PPP1R1A, PPP1R1B, PPP1R1C, PPP1R3A, PPP1R8, PRAM1, PRDM2, PREX1, PRICKLE1, PRICKLE3, PRKAR2A,
PRKAR2B, PRKD1, PRKD2, PRKD3, PRM2, PROB1, PROM2, PRPF38B, PRPF40A, PRR36, PRR5, PRRC2A, PRRC2B, PRRC2C, PRRG4, PRRT3, PTGFRN, PTPDC1, PTPN12, PWWP2B, PXN, PYGB, PYGL, PYGM, PYGO2,
RAB11FIP5, RABEP1, RALA, RAP1B, RAPGEF6, RARA, RARG, RASAL2, RASAL3, RASD2, RASGRF1, RASGRF2, RASGRP2, RASSF1, RASSF4, RBM15B, RBM17, RBM34, RBM5, RBM8A, RCSD1, RECQL4, RELA, REM2, REPS1,
RET, REXO1, RFX5, RGCC, RGS18, RHBDF2, RIF1, RIPK1, RIPOR2, RIPOR3, RND3, RNF111, RNF157, RNF169, RNF19A, RNF208, RNF217, ROCK2, RPL34, RPP30, RPS6, RPTOR, RRAD, RREB1, RSBN1,
RSF1, RTKN, RTN4, RWDD2B, RYR2, SACK1E, SACK1G, SALL3, SAMSN1, SAP30, SAP30L, SART1, SASH1, SASH3, SBNO1, SBSPON, SCAF1, SCAP, SCARF1, SCLT1, SDC2, SECISBP2L, SELENON, SENP2, SENP7,
SEPTIN1, SETD1A, SETD2, SETD5, SETX, SF1, SGO2, SH2D3A, SH3BGRL2, SHE, SIK2, SIPA1L1, SIPA1L2, SIPA1L3, SKI, SKP2, SLA2, SLBP, SLC12A3, SLC18B1, SLC20A1, SLC27A3, SLC39A7, SLC43A2, SLC4A2,
SLC6A15, SLC8B1, SLC9A1, SLF2, SLX9, SMARCAD1, SMARCC1, SMARCC2, SMCHD1, SNIP1, SNRK, SON, SORBS2, SOS1, SOWAHA, SOX5, SOX6, SOX9, SP100, SPECC1L, SPEG, SPIRE1, SPN, SRCAP, SRRM1,
SRRM2, SRSF10, SRSF12, SRSF2, SRSF3, SSTR5, STAR, STARD13, STARD8, STK11, STK11IP, STK32C, STRADA, STX5, SUN2, SUPT16H, SUPT6H, SYTL1, TAL1, TASOR, TBC1D30, TBC1D9B, TBX21, TCF20, TCOF1,
TDRD3, TERT, TEX2, TFRC, TGFB1I1, TH, THEMIS2, THOC2, THOC5, TJP2, TJP3, TKFC, TMEM169, TMEM217, TMEM237, TNNI3, TNRC18, TNS1, TNS3, TOMM34, TOP2A, TOP2B, TOPBP1, TOR4A, TP53BP1,
TP53RK, TPH2, TPR, TRA2A, TRA2B, TRAK1, TRIM17, TRIM24, TRIM33, TRIM56, TRPM7, TRPS1, TRPV1, TSC2, TSPYL2, TTC39A, TTC39B, TTN, TULP4, TWIST1, UBA1, UBE2O, UBR5, UCKL1, UFL1,
UNKL, URI1, USP34, USP35, USP6NL, UTP18, UVRAG, VANGL1, VASP, VPS13C, VTN, WDR26, WDR43, WDR62, WDR81, WNK1, WNK4, WRNIP1, WWC3, YJU2B, YWHAZ, ZBTB11, ZBTB44, ZC3H11A, ZC3H11B,
ZC3H13, ZFC3H1, ZFP36L1, ZFP91, ZFR, ZMYM4, ZNF106, ZNF212, ZNF318, ZNF337, ZNF507, ZNF512B, ZNF518A, ZNF609, ZNF687, ZZZ3

Kinase: RSK2 (ribosomal protein S6 kinase A3)
